Organism: Arabidopsis thaliana
Source: Plant Cistrome DAP-seq (O'Malley et al. 2016)
Assay: DAP-seq on PCR-amplified, unmethylated leaf genomic DNA
Peaks: 8025
Target rule: peak summit from 1,000 bp upstream to 200 bp downstream of the gene start

Genes with a peak near their start (2328):
AAC2, AAE5, AAPT1, AATP1, ABCB18, ABCF1, ABCG30, ABCG33, ABCG41, ABCG42, ABCG43, ABCI17, ABP1, ABS2, ACA3, ACD11, ACHT1, ACHT4, ACO3, ACP4, ACS4, ACT12, ACT9, ACX1, ACX2,
ACX3, ACX4, ACX5, ADF2, ADS1, AGD5, AGL30, AGL82, AGL85, AGL95, AGP9, AHL19, AHP2, AIG1, AIL7, AIRP2, AK-HSDH II, AKR2, ALA1, ALAAT2, ALB1, ALB3, ALDH11A3, ALDH2B7, ALY3,
AMY3, AN, ANK, ANN5, AO1, APC6, APE2, APG10, APG12B, APK4, APL4, APO1, APT3, AQI, ARA1, ARAD1, ARF22, ARFB1C, ARL, ARO2, ARP5, ARP9, ARR11, ARR3, ARR9,
ASD1, AT1G01170, AT1G01180, AT1G01490, AT1G02305, AT1G02380, AT1G02540, AT1G02550, AT1G02610, AT1G02620, AT1G02965, AT1G03320, AT1G03510, AT1G03687, AT1G03710, AT1G03720, AT1G04090, AT1G04470, AT1G04555, AT1G04660, AT1G05150, AT1G05291, AT1G05310, AT1G05510, AT1G05730,
AT1G05770, AT1G05780, AT1G06790, AT1G06900, AT1G07040, AT1G07210, AT1G07220, AT1G07310, AT1G07440, AT1G07590, AT1G07615, AT1G07700, AT1G07750, AT1G07795, AT1G07860, AT1G07985, AT1G08005, AT1G09130, AT1G09157, AT1G09460, AT1G09620, AT1G09890, AT1G09900, AT1G10150, AT1G10586,
AT1G10660, AT1G10740, AT1G11070, AT1G11300, AT1G11572, AT1G11630, AT1G11640, AT1G11920, AT1G12310, AT1G12320, AT1G12440, AT1G12960, AT1G13230, AT1G13460, AT1G13520, AT1G13530, AT1G13650, AT1G13720, AT1G13920, AT1G14200, AT1G14205, AT1G14210, AT1G14270, AT1G14315, AT1G14686,
AT1G14780, AT1G15002, AT1G15010, AT1G15015, AT1G15045, AT1G15120, AT1G15290, AT1G15610, AT1G15650, AT1G16100, AT1G16450, AT1G16840, AT1G17147, AT1G17255, AT1G17300, AT1G17345, AT1G17410, AT1G17450, AT1G17610, AT1G17850, AT1G17860, AT1G17960, AT1G18382, AT1G18485, AT1G18720,
AT1G18990, AT1G19060, AT1G19070, AT1G19397, AT1G19530, AT1G19660, AT1G20735, AT1G20967, AT1G20970, AT1G21340, AT1G21500, AT1G21550, AT1G21560, AT1G21580, AT1G21610, AT1G21780, AT1G22067, AT1G22110, AT1G22120, AT1G22480, AT1G22651, AT1G22700, AT1G23050, AT1G23230, AT1G23350,
AT1G23390, AT1G25230, AT1G26160, AT1G26580, AT1G26771, AT1G26773, AT1G26800, AT1G26815, AT1G26916, AT1G27050, AT1G27100, AT1G27110, AT1G27290, AT1G28090, AT1G28120, AT1G28180, AT1G28260, AT1G28327, AT1G28710, AT1G28730, AT1G28740, AT1G28770, AT1G28780, AT1G29480, AT1G29640,
AT1G30475, AT1G30670, AT1G30720, AT1G30755, AT1G30757, AT1G30890, AT1G30925, AT1G31040, AT1G31240, AT1G31760, AT1G31835, AT1G31950, AT1G31990, AT1G32030, AT1G32172, AT1G32280, AT1G32970, AT1G33080, AT1G33475, AT1G33600, AT1G33700, AT1G33780, AT1G34010, AT1G34047, AT1G34095,
AT1G34150, AT1G34220, AT1G34380, AT1G34500, AT1G34575, AT1G34580, AT1G35180, AT1G35340, AT1G35430, AT1G35614, AT1G35710, AT1G36992, AT1G37020, AT1G41920, AT1G42960, AT1G43171, AT1G43770, AT1G44130, AT1G44830, AT1G45234, AT1G45238, AT1G47495, AT1G47610, AT1G47730, AT1G47740,
AT1G48220, AT1G48325, AT1G48490, AT1G48780, AT1G48830, AT1G48840, AT1G49010, AT1G49260, AT1G49405, AT1G49450, AT1G49650, AT1G49920, AT1G49930, AT1G49975, AT1G49990, AT1G50040, AT1G50050, AT1G50060, AT1G50220, AT1G50470, AT1G50659, AT1G50732, AT1G50930, AT1G51040, AT1G51120,
AT1G51130, AT1G51250, AT1G51370, AT1G51400, AT1G51480, AT1G51560, AT1G51650, AT1G51805, AT1G52100, AT1G52220, AT1G52270, AT1G52630, AT1G52710, AT1G52720, AT1G52780, AT1G52810, AT1G52820, AT1G52930, AT1G53163, AT1G53420, AT1G53550, AT1G53610, AT1G53780, AT1G53790, AT1G54050,
AT1G54260, AT1G54440, AT1G55152, AT1G55170, AT1G55220, AT1G55230, AT1G55340, AT1G55475, AT1G55680, AT1G56210, AT1G56220, AT1G58245, AT1G59570, AT1G60000, AT1G60060, AT1G60070, AT1G60410, AT1G60750, AT1G60913, AT1G61760, AT1G61860, AT1G62030, AT1G62210, AT1G62290, AT1G62320,
AT1G62510, AT1G62760, AT1G62780, AT1G62981, AT1G63105, AT1G63210, AT1G63295, AT1G63550, AT1G63590, AT1G63600, AT1G63790, AT1G63980, AT1G64100, AT1G64260, AT1G64340, AT1G64490, AT1G64561, AT1G64580, AT1G64870, AT1G65270, AT1G65541, AT1G65900, AT1G65990, AT1G66000, AT1G66220,
AT1G66300, AT1G66790, AT1G67455, AT1G67470, AT1G67480, AT1G67510, AT1G67865, AT1G68140, AT1G68220, AT1G68250, AT1G68580, AT1G68700, AT1G68950, AT1G69090, AT1G69485, AT1G70190, AT1G70680, AT1G71080, AT1G71090, AT1G71110, AT1G71370, AT1G71970, AT1G72060, AT1G72200, AT1G72430,
AT1G72570, AT1G72640, AT1G72645, AT1G72820, AT1G73350, AT1G73390, AT1G73560, AT1G73570, AT1G73660, AT1G74070, AT1G74205, AT1G74300, AT1G74470, AT1G74490, AT1G74830, AT1G75090, AT1G75180, AT1G75190, AT1G75340, AT1G75360, AT1G75460, AT1G75960, AT1G76110, AT1G76290, AT1G76380,
AT1G76600, AT1G76700, AT1G77020, AT1G77040, AT1G77655, AT1G77855, AT1G77932, AT1G77940, AT1G78010, AT1G78060, AT1G78450, AT1G78470, AT1G78750, AT1G78760, AT1G78830, AT1G78850, AT1G79060, AT1G80200, AT1G80440, AT1G80880, AT1G80950, AT1G80960, AT2G01023, AT2G01060, AT2G01220,
AT2G01330, AT2G01720, AT2G01810, AT2G01920, AT2G02590, AT2G02840, AT2G03310, AT2G03330, AT2G03460, AT2G03550, AT2G03750, AT2G03933, AT2G04115, AT2G04190, AT2G04280, AT2G04495, AT2G04570, AT2G04690, AT2G04790, AT2G05160, AT2G05270, AT2G05320, AT2G05330, AT2G05510, AT2G05645,
AT2G06166, AT2G06906, AT2G07200, AT2G07290, AT2G07687, AT2G08986, AT2G09388, AT2G09838, AT2G10975, AT2G11778, AT2G11891, AT2G13290, AT2G14045, AT2G15029, AT2G15360, AT2G15740, AT2G15960, AT2G16050, AT2G16225, AT2G16586, AT2G16620, AT2G16668, AT2G17033, AT2G17170, AT2G17410,
AT2G17830, AT2G17880, AT2G18180, AT2G18490, AT2G18560, AT2G18670, AT2G18980, AT2G19340, AT2G19350, AT2G19750, AT2G20170, AT2G20921, AT2G21110, AT2G21185, AT2G21250, AT2G21260, AT2G21530, AT2G21580, AT2G21690, AT2G22088, AT2G22145, AT2G22482, AT2G22580, AT2G22650, AT2G22660,
AT2G22790, AT2G22821, AT2G22955, AT2G23093, AT2G23118, AT2G23790, AT2G23970, AT2G24240, AT2G24550, AT2G24600, AT2G24670, AT2G24755, AT2G25280, AT2G25565, AT2G25605, AT2G25640, AT2G25670, AT2G25780, AT2G25964, AT2G26695, AT2G27160, AT2G27330, AT2G27580, AT2G28220, AT2G28426,
AT2G28680, AT2G28720, AT2G29310, AT2G29340, AT2G29605, AT2G30180, AT2G30530, AT2G30620, AT2G30740, AT2G31035, AT2G31220, AT2G31820, AT2G31990, AT2G32280, AT2G32320, AT2G32360, AT2G32470, AT2G32500, AT2G32520, AT2G32788, AT2G32820, AT2G33051, AT2G33160, AT2G33200, AT2G33255,
AT2G33435, AT2G33640, AT2G33930, AT2G33940, AT2G34000, AT2G34140, AT2G34315, AT2G34370, AT2G34580, AT2G34620, AT2G34840, AT2G35080, AT2G35090, AT2G35170, AT2G35680, AT2G35850, AT2G36370, AT2G36500, AT2G36770, AT2G36895, AT2G36916, AT2G36920, AT2G37030, AT2G37035, AT2G37220,
AT2G37370, AT2G37750, AT2G37960, AT2G38250, AT2G38410, AT2G38420, AT2G38690, AT2G38870, AT2G39000, AT2G39170, AT2G39410, AT2G40110, AT2G40130, AT2G40200, AT2G40935, AT2G41120, AT2G41130, AT2G41250, AT2G41790, AT2G41840, AT2G41970, AT2G42170, AT2G42180, AT2G42190, AT2G42220,
AT2G42240, AT2G42640, AT2G42720, AT2G42730, AT2G42900, AT2G42920, AT2G42955, AT2G43030, AT2G43261, AT2G43270, AT2G43320, AT2G43540, AT2G43880, AT2G44120, AT2G44380, AT2G44640, AT2G44730, AT2G44735, AT2G44860, AT2G44870, AT2G45135, AT2G45610, AT2G45710, AT2G46192, AT2G46220,
AT2G46550, AT2G46670, AT2G46995, AT2G47120, AT2G47440, AT2G48090, AT2G48100, AT3G01190, AT3G01202, AT3G01311, AT3G01313, AT3G01316, AT3G01750, AT3G01960, AT3G02370, AT3G02490, AT3G02555, AT3G02560, AT3G02640, AT3G02750, AT3G03040, AT3G03240, AT3G04000, AT3G04184, AT3G04560,
AT3G04721, AT3G05100, AT3G05150, AT3G05460, AT3G05550, AT3G05620, AT3G05625, AT3G05727, AT3G05755, AT3G05760, AT3G05835, AT3G05910, AT3G06750, AT3G06840, AT3G06868, AT3G06880, AT3G07030, AT3G07070, AT3G07260, AT3G07400, AT3G07660, AT3G07670, AT3G07920, AT3G07930, AT3G08740,
AT3G08762, AT3G08990, AT3G09020, AT3G09032, AT3G09035, AT3G09160, AT3G09850, AT3G09863, AT3G09990, AT3G10020, AT3G10116, AT3G10860, AT3G11460, AT3G11773, AT3G12290, AT3G12460, AT3G12830, AT3G13120, AT3G13140, AT3G13160, AT3G13672, AT3G13677, AT3G13700, AT3G14140, AT3G14185,
AT3G14190, AT3G14240, AT3G14430, AT3G14595, AT3G14710, AT3G14910, AT3G15130, AT3G15290, AT3G15300, AT3G15440, AT3G15450, AT3G15570, AT3G15585, AT3G15780, AT3G15920, AT3G16120, AT3G16220, AT3G16310, AT3G16350, AT3G16780, AT3G17090, AT3G17140, AT3G17150, AT3G17570, AT3G17620,
AT3G17626, AT3G17712, AT3G18170, AT3G18350, AT3G18420, AT3G18430, AT3G19080, AT3G19360, AT3G19470, AT3G19540, AT3G19610, AT3G19615, AT3G19660, AT3G19663, AT3G20240, AT3G20280, AT3G20555, AT3G20557, AT3G20680, AT3G20820, AT3G21460, AT3G21490, AT3G22210, AT3G22240, AT3G22430,
AT3G22450, AT3G22490, AT3G22550, AT3G22570, AT3G23080, AT3G23170, AT3G23270, AT3G23480, AT3G23840, AT3G23970, AT3G24065, AT3G24068, AT3G24070, AT3G24250, AT3G24610, AT3G24612, AT3G25080, AT3G25290, AT3G25480, AT3G25600, AT3G25640, AT3G25790, AT3G26510, AT3G26511, AT3G26560,
AT3G26561, AT3G26720, AT3G26855, AT3G26920, AT3G27200, AT3G27210, AT3G27250, AT3G27870, AT3G27906, AT3G28230, AT3G28450, AT3G28480, AT3G28870, AT3G28980, AT3G29010, AT3G29070, AT3G29240, AT3G29270, AT3G29410, AT3G29639, AT3G29800, AT3G30390, AT3G30768, AT3G30769, AT3G30770,
AT3G33528, AT3G33530, AT3G42380, AT3G42780, AT3G43240, AT3G43710, AT3G44090, AT3G44400, AT3G44713, AT3G44810, AT3G45040, AT3G45050, AT3G45220, AT3G45252, AT3G45410, AT3G45430, AT3G45990, AT3G46080, AT3G46270, AT3G46310, AT3G46370, AT3G46450, AT3G46666, AT3G46901, AT3G47080,
AT3G47160, AT3G47190, AT3G47800, AT3G48120, AT3G48185, AT3G48200, AT3G48640, AT3G48710, AT3G49300, AT3G49320, AT3G49330, AT3G49450, AT3G49650, AT3G49725, AT3G50123, AT3G50300, AT3G50320, AT3G50337, AT3G50685, AT3G50710, AT3G50730, AT3G51171, AT3G51250, AT3G51320, AT3G51325,
AT3G52060, AT3G52070, AT3G52105, AT3G52510, AT3G52941, AT3G52950, AT3G52955, AT3G53320, AT3G53330, AT3G53550, AT3G53580, AT3G53668, AT3G53670, AT3G53770, AT3G53850, AT3G54060, AT3G54210, AT3G54500, AT3G54510, AT3G55060, AT3G55070, AT3G55240, AT3G55485, AT3G55840, AT3G56460,
AT3G56480, AT3G56610, AT3G56740, AT3G56920, AT3G57020, AT3G57580, AT3G57760, AT3G57770, AT3G57950, AT3G58030, AT3G58035, AT3G58200, AT3G58320, AT3G58390, AT3G58950, AT3G59070, AT3G59230, AT3G59480, AT3G59620, AT3G59730, AT3G59940, AT3G60410, AT3G60647, AT3G60710, AT3G60790,
AT3G61360, AT3G61370, AT3G61389, AT3G61390, AT3G61763, AT3G61950, AT3G62010, AT3G62040, AT3G62060, AT3G62070, AT3G62080, AT3G62422, AT3G62540, AT3G62550, AT3G62780, AT3G62930, AT3G63095, AT3G63220, AT3G66652, AT4G00234, AT4G00238, AT4G00305, AT4G00560, AT4G00600, AT4G00695,
AT4G01040, AT4G01090, AT4G01140, AT4G01870, AT4G02210, AT4G02220, AT4G02300, AT4G02400, AT4G02900, AT4G02910, AT4G03000, AT4G03038, AT4G03113, AT4G03950, AT4G04340, AT4G04614, AT4G04790, AT4G05095, AT4G05220, AT4G05230, AT4G05250, AT4G05350, AT4G05620, AT4G05631, AT4G06639,
AT4G08151, AT4G08160, AT4G08270, AT4G08360, AT4G08395, AT4G08530, AT4G08593, AT4G08630, AT4G08640, AT4G08670, AT4G08790, AT4G09070, AT4G09530, AT4G09587, AT4G09647, AT4G10080, AT4G10170, AT4G10190, AT4G10470, AT4G10596, AT4G10910, AT4G11100, AT4G11190, AT4G11355, AT4G11770,
AT4G11810, AT4G11910, AT4G11940, AT4G11990, AT4G12090, AT4G12100, AT4G12140, AT4G12530, AT4G12590, AT4G12617, AT4G12810, AT4G12940, AT4G12980, AT4G13220, AT4G13230, AT4G13263, AT4G13495, AT4G13575, AT4G14165, AT4G14170, AT4G14200, AT4G14260, AT4G14270, AT4G14490, AT4G14500,
AT4G14530, AT4G14730, AT4G14780, AT4G15020, AT4G15050, AT4G15240, AT4G15430, AT4G15830, AT4G16024, AT4G16165, AT4G16270, AT4G16330, AT4G16355, AT4G16410, AT4G16444, AT4G16580, AT4G16630, AT4G16670, AT4G16790, AT4G16840, AT4G17180, AT4G17250, AT4G17390, AT4G17616, AT4G17740,
AT4G17760, AT4G17810, AT4G17940, AT4G18080, AT4G18440, AT4G18950, AT4G18970, AT4G18975, AT4G19180, AT4G19460, AT4G19500, AT4G20390, AT4G20450, AT4G20480, AT4G20820, AT4G21445, AT4G21650, AT4G21865, AT4G21902, AT4G21920, AT4G22350, AT4G22380, AT4G22520, AT4G22750, AT4G22820,
AT4G22840, AT4G22850, AT4G22990, AT4G23460, AT4G23470, AT4G23590, AT4G23610, AT4G23860, AT4G24380, AT4G24430, AT4G24550, AT4G24974, AT4G25180, AT4G25210, AT4G25315, AT4G25320, AT4G25585, AT4G25835, AT4G25940, AT4G26225, AT4G26230, AT4G26288, AT4G26365, AT4G26540, AT4G26870,
AT4G26920, AT4G27130, AT4G27220, AT4G27340, AT4G27450, AT4G27700, AT4G27810, AT4G28030, AT4G28080, AT4G28240, AT4G28290, AT4G28430, AT4G28703, AT4G28770, AT4G28775, AT4G28780, AT4G28800, AT4G28990, AT4G29030, AT4G29050, AT4G29654, AT4G29890, AT4G29960, AT4G30370, AT4G30380,
AT4G30490, AT4G30540, AT4G30680, AT4G30690, AT4G30910, AT4G31040, AT4G31050, AT4G31110, AT4G31330, AT4G31355, AT4G31420, AT4G31430, AT4G31460, AT4G31620, AT4G31860, AT4G31875, AT4G32060, AT4G32265, AT4G32342, AT4G32350, AT4G32765, AT4G33110, AT4G33120, AT4G33480, AT4G34660,
AT4G34770, AT4G34810, AT4G34881, AT4G35130, AT4G35530, AT4G35670, AT4G35725, AT4G35730, AT4G35750, AT4G36000, AT4G36268, AT4G36808, AT4G36820, AT4G36860, AT4G36980, AT4G37180, AT4G37432, AT4G37440, AT4G37710, AT4G38060, AT4G38070, AT4G38092, AT4G38370, AT4G38490, AT4G38690,
AT4G39675, AT4G39753, AT4G39986, AT5G02000, AT5G02021, AT5G02025, AT5G02160, AT5G02280, AT5G02660, AT5G02940, AT5G03100, AT5G03310, AT5G03495, AT5G03560, AT5G03820, AT5G03980, AT5G03990, AT5G04070, AT5G04860, AT5G04920, AT5G05130, AT5G05200, AT5G05360, AT5G06050, AT5G06330,
AT5G06360, AT5G06370, AT5G06380, AT5G06440, AT5G06470, AT5G06560, AT5G06770, AT5G06810, AT5G07170, AT5G07870, AT5G08050, AT5G08360, AT5G08390, AT5G08400, AT5G08520, AT5G08580, AT5G09445, AT5G09480, AT5G10070, AT5G10080, AT5G10110, AT5G10120, AT5G10350, AT5G10530, AT5G10540,
AT5G10950, AT5G11020, AT5G11280, AT5G11330, AT5G11340, AT5G11480, AT5G11720, AT5G12110, AT5G12900, AT5G13200, AT5G13825, AT5G14080, AT5G14110, AT5G14510, AT5G14540, AT5G14770, AT5G14890, AT5G15140, AT5G15175, AT5G15220, AT5G15280, AT5G16140, AT5G16235, AT5G16330, AT5G16375,
AT5G16410, AT5G16420, AT5G16650, AT5G16680, AT5G16860, AT5G16890, AT5G16900, AT5G16960, AT5G17500, AT5G17540, AT5G17560, AT5G17740, AT5G17960, AT5G18650, AT5G19190, AT5G19300, AT5G19473, AT5G19950, AT5G20030, AT5G20160, AT5G20180, AT5G20225, AT5G20810, AT5G20820, AT5G20860,
AT5G20950, AT5G21080, AT5G21090, AT5G21940, AT5G22080, AT5G22400, AT5G22440, AT5G22520, AT5G22920, AT5G23170, AT5G23405, AT5G24210, AT5G24260, AT5G24480, AT5G24490, AT5G24570, AT5G24650, AT5G24735, AT5G24890, AT5G25070, AT5G25080, AT5G25625, AT5G25630, AT5G25754, AT5G25860,
AT5G26130, AT5G26270, AT5G26320, AT5G26620, AT5G26673, AT5G26800, AT5G27770, AT5G27790, AT5G27800, AT5G27850, AT5G28050, AT5G28500, AT5G28520, AT5G29560, AT5G33330, AT5G34882, AT5G35430, AT5G35475, AT5G35480, AT5G35740, AT5G35930, AT5G36930, AT5G37230, AT5G37667, AT5G37670,
AT5G38212, AT5G38290, AT5G38396, AT5G38440, AT5G38510, AT5G38790, AT5G38850, AT5G38940, AT5G39080, AT5G39535, AT5G39580, AT5G39800, AT5G40460, AT5G40570, AT5G40945, AT5G41100, AT5G41470, AT5G41690, AT5G41750, AT5G42200, AT5G42440, AT5G42490, AT5G42530, AT5G43066, AT5G43490,
AT5G43520, AT5G43790, AT5G43830, AT5G44065, AT5G44080, AT5G44260, AT5G44306, AT5G44380, AT5G44410, AT5G44450, AT5G44565, AT5G44585, AT5G44660, AT5G44680, AT5G44830, AT5G44973, AT5G45520, AT5G45660, AT5G45973, AT5G45990, AT5G46010, AT5G46040, AT5G46440, AT5G46770, AT5G46780,
AT5G47460, AT5G47690, AT5G47900, AT5G48340, AT5G48590, AT5G49120, AT5G49152, AT5G49320, AT5G49448, AT5G49580, AT5G49640, AT5G49710, AT5G49870, AT5G49920, AT5G50110, AT5G50270, AT5G50310, AT5G50340, AT5G50345, AT5G50360, AT5G50361, AT5G50940, AT5G51030, AT5G51105, AT5G51180,
AT5G51360, AT5G51390, AT5G51680, AT5G51970, AT5G52090, AT5G52130, AT5G52780, AT5G52880, AT5G53592, AT5G53635, AT5G53750, AT5G53830, AT5G53840, AT5G53940, AT5G54200, AT5G54320, AT5G54540, AT5G54569, AT5G54890, AT5G55132, AT5G55350, AT5G55565, AT5G55570, AT5G55660, AT5G55690,
AT5G55830, AT5G55970, AT5G56040, AT5G56100, AT5G56120, AT5G56390, AT5G56400, AT5G56700, AT5G56820, AT5G56865, AT5G56990, AT5G57035, AT5G57400, AT5G57730, AT5G57970, AT5G58030, AT5G58340, AT5G58390, AT5G58720, AT5G58784, AT5G58787, AT5G59080, AT5G59230, AT5G59385, AT5G59650,
AT5G59700, AT5G59940, AT5G60142, AT5G60400, AT5G60710, AT5G61300, AT5G61445, AT5G61490, AT5G61540, AT5G61590, AT5G61830, AT5G61910, AT5G62060, AT5G62290, AT5G62340, AT5G62750, AT5G62960, AT5G63000, AT5G63190, AT5G63250, AT5G63260, AT5G63480, AT5G63520, AT5G63740, AT5G63940,
AT5G64270, AT5G64395, AT5G64400, AT5G64460, AT5G65100, AT5G65120, AT5G65205, AT5G65207, AT5G65260, AT5G65360, AT5G65370, AT5G65660, AT5G65900, AT5G65910, AT5G66520, AT5G66590, AT5G66607, AT5G66940, AT5G67510, AT5MAT, ATB' ALPHA, ATB' BETA, ATCAD4, ATERDJ2A, ATG2,
ATG8E, ATGA2OX1, ATGP4, ATI2, AtkdsA1, ATL15, ATL4H, ATL8, ATL9, ATM2, ATMAK3, ATMDAR2, ATPC1, ATPMEPCRB, ATSIK, AUG5, AUR2, AVP1, AXR4, BAG6, BAS, BASS2, BBC1, BBX14, BBX21,
BBX27, BBX28, BCB, BCE2, BETA-UP, BGAL10, BGAL4, BGAL7, BGAL8, BGAL9, BGLU1, BGLU22, BGLU36, BGLU45, bHLH34, bHLH38, BIN4, BIOF, BIP1, BLH6, BMY3, BRCC36A, BRX-LIKE3, BT2, BT5,
BUB3.1, BUB3.2, bZIP1, bZIP16, bZIP3, bZIP48, BZIP53, C/VIF1, CA1, CAB1, CAMBP25, CAO, CASP5, CAT1, CAT5, CB5-E, CBF1, CCC1, CCL, CCR4, CDA1, CDC20.2, CDC27a, CDG1, CDKC2,
CDS5, CFIM-25, CGA1, CGL1, CHL, CHLM, CHR1, CHUP1, CHX17, CHX9, CID3, CID6, CIL, CIP8, CIPK13, CIPK17, CKB2, CLC-E, CLE10, CLE11, CLE16, CLE2, CLE3, CLE42, CLPP3,
CLPR1, CLS, CML42, CNX2, COBL6, COPT5, COX6B, CPFTSY, CPK2, CPR5, CPSF100, CRK, CRK34, CRK42, CRLK1, CRR1, CRR4, CRT1a, CRU3, CRY1, CSI1, CSLB03, CSLB04, CSLE1, CSY1,
CSY2, CSY5, cwINV4, CXE13, CYCB1;3, CYCD3;1, CYCP4;3, CYP38, CYP702A1, CYP704B1, CYP705A32, CYP706A5, CYP707A2, CYP709B3, CYP71, CYP712A2, CYP71B12, CYP71B14, CYP71B2, CYP71B3, CYP76C6, CYP79A2, CYP79C1, CYP81D11, CYP81F4,
CYP94D2, CYP96A15, CYP96A8, CZF1, D2HGDH, D6PKL2, DAR7, DAU2, DEG3, DEL2, DELTA-VPE, DET3, DEX1, DGD1, DGR2, DHNAT1, DIN11, DIN2, DIN9, DIP2, DIS1, DIS2, DiT2.2, DL1B, DML2,
DOF4.7, DOG1, DREB2C, DVL21, ECHIA, ECHID, ECI1, ECIP1, ECT4, EDA12, EDA24, EDA36, EDS1, EGL3, EGY2, EHD2, EID1, EIF2, EIF3G2, eIF6B, EIP9, ELI3-1, emb1211, EMB1865, EMB2024,
emb2184, EMB2219, EMB2654, emb2726, EMB3108, EMB3114, ENT1, ERD15, ERDL6, ERF1-3, ERF15, ERF73, ESC, ESL1, ETR1, EXLB1, EXO70G2, EXPA20, EXPA5, F8H, FAB1C, FAD5, FAD8, FAS2, FBA5,
FBA7, Fes1C, FIM5, FK, FKBP13, FKBP15-1, FNR1, FNR2, FPS1, FRO1, FRO6, FRO7, FSD1, FTSH12, FUS3, FUT11, FUT13, FXG1, FZL, G1, G18F, G6PD1, GA20OX4, GAD5, GalAK,
GALK, GAMMA CA3, GAPA, GAPA-2, GASA6, GAT1_2.1, GATA10, GATA27, GATB, GATL3, GAUT9, GBF1, GCP4, GDH1, GDPD6, GER3, GEX2, GHS1, GILP, GL2, GLIP7, GLL22, GLR1.4, GLTP1, GLU1,
GMI1, GolS10, GolS5, GPAT1, GPX1, GPX7, GRF2, GRP-3, GSA2, GSL1, GSR2, GSTU1, GSTU14, GT-1, GT13, GulLO6, GXM3, GYRB2, HAT2, HB1, HB16, HB30, HB32, HD2B, HDG4,
HDT4, HEME1, HFR1, HIPP21, HIR1, HK2, HMG1, HMGB2, HPR, HSP70, Hsp89.1, HSP90.1, HVA22C, HVA22E, HVA22G, HXK1, IAA29, IAGLU, IAMT1, IAR1, IBR3, ICL, ICME-LIKE1, IMP4, IMPA-2,
IMPA-8, INO80, INT1, INT4, INV-E, IOS1, IPP2, IQD28, IRE1A, IREG2, J11, J8, JAL22, KAPP, KCR2, KCS16, KELP, KICP-02, KINESIN-12B, KNAT1, KT1, KUF1, LACS4, LAP5, LCR21,
LCR24, LCR27, LCR30, LCR37, LCR44, LCR56, LCR73, LCR75, LCR8, LDL2, LDL3, LEA, LEJ1, LETM1, LHB1B2, LHCA1, LHCA2, LHCA4, LHCB2.1, LHCB2.2, LHCB4.1, LHCB4.2, LHCB4.3, LHCB5, LHT2,
LIN2, LOG7, LOJ, LON3, LOX2, LQY1, LRS1, LSD1, LTO1, LUP5, LWD2, M10, MAC3B, MAP70-5, MAPKKK14, MAPKKK6, MC1, MCM2, MCM3, MEB1, MED19A, MEE12, MEE13, MEE14, MEE27,
MEE34, MEF21, MEKK3, MEO, MES8, Mfl1, MGL, MGP, MHX, MIOX4, MIR156a, MIR156c, MIR159b, MIR160a, MIR165b, MIR167d, MIR169d, MIR169e, MIR319b, MIR391, MIR397a, MIR774a, MIR840, MIR848, MIR852,
MIR859, MIR861, MIR865, MIR869, ML1, MLH1, MLP31, MLP329, MLP43, MLS, MOL1, MORF3, MPK14, MPK17, MPK18, MPK19, MPK20, MPK4, MRL7-L, MRU1, MT1A, MTACP-1, mtHsc70-1, mtLPD1, MUB1,
MYB21, MYB24, MYB27, MYB48, MYBL2, NAC006, NAC023, NAC046, NAC3, NAC6, NADK1, NAM, NAP, NAP1;4, NAS3, NATA1, NdhL, NET1C, NF-YA8, NF-YB3, NF-YC10, NF-YC4, NF-YC5, NF-YC7, NFD2,
NFXL2, NHL12, NHO1, NIC1, NIP1;2, NIP6;1, NOV, NPR4, NRP2, NRPB10, NRPB7, NRPB9B, NRT1.8, NTMC2T6.2, NTRA, NUDT11, NUDT18, NUDT21, NUDT8, NUDX27, NYC1, OEP16-3, OFP3, OLI2, OVA5,
OXP1, OXS3, OZF2, PAB1, PAB7, PAD4, PAL4, PAT2, PBC1, PBG1, PBP1, PCK2, PCME, PDE334, PDE340, PDF1.3, PDF1.4, PDF1A, PDH-E1 ALPHA, PDIL5-3, PDK, PERK12, PFA-DSP3, PFK6, PGLCT,
PGLP2, PHB1, PHOS34, PHT1;9, PHT2;1, PI4K GAMMA 4, PIF3, PIF4, PIFI, PIL6, PIP2B, PIRL3, PIRL5, PIRL7, PKS2, PKS4, PKT3, PLC5, PLDALPHA1, PLPB, PMH2, PMP22, PMR6, PMT2, PMT6,
PnsB4, PnsB5, PnsL1, POP4, POR, PORA, PORB, PP2-B15, PPa4, PPC2, PPK1, PPT2, PQL3, PR4, PRA1.B3, PRA1.F4, PRH75, PRK, PRORP3, PRP40A, PRPL35, PRSL1, PRX52, PSAD-1, PSAD-2,
PSAF, PSAH2, PSAL, PSAN, PSB27, PSB28, PSBO1, PSBO2, PSBQ-2, PSBTN, PSBW, PSBX, PSD, PSD2, PSF1, PSRP2, PSRP4, PSRP5, PTAC16, PTAC5, PTAC6, PTR2, PTR5, PTR6, PUB43,
PUB8, PUCHI, PUM13, PUM15, PUM23, PUM24, PUP1, PUP3, PUP6, PUT4, PUX2, PYL10, PYL7, QQS, QSOX1, QUL2, RAB6A, RAB7A, RABA4a, RABA4C, RABA4D, RABA6a, RALF1, RALFL12, RAP2.6,
RAV2, RBCS1B, RBCS2B, RBCS3B, RBL, RBOHD, RBP1, RBP45B, RCA, RCE1, RD20, RD21A, RD21B, RD28, RDM4, REN1, REP, RHD4, RHS18, RHS8, RID3, RIE1, RL5, RLM1, RLP27,
RLP4, RMA2, ROH1, ROP2, ROPGAP3, ROXY1, RP1, RPA2, RPL12-A, RPL15, RPL24, RPL27, RPL4, RPS17, RPS19, RPS5B, RR19, RSH2, RSH3, RTFL10, RTFL21, SAB, SAC52, SBT1.3, SBT5.4,
SCL1, SCPL13, SCPL27, scpl30, SCRL5, SDC, SDG20, SDHAF2, SEC5B, SEN1, SEP2, SERAT2;1, SESA1, SESA5, SEX4, SFP1, SGP2, SHH2, SHW1, SIG4, SIP1, SIS, SK42, SKIP1, SKIP2,
SKIP6, SKOR, sks5, sks8, SLK1, SmD3, SMU2, SNAP33, SNC1, SNG1, SNL3, SNRK2.1, SNRK2.10, SOUL-1, SPP1, SR, SRO2, SSR16, STI, STOMAGEN, STP2, STP6, STS, STY2, STY46,
SUC1, SUC2, SUC9, SULTR3;5, SULTR4;2, SUS1, SUVH6, SUVH7, SUVH9, SVL2, SVR7, SWEET8, SYP112, TAF12, TAS1B, TASIR-ARF, TBL12, TBL20, TBL7, TBL8, TBP1, TES, TET8, TGA9, THFS,
THM1, TI1, Tic22-IV, TIF3B1, TIM10, TIP2;2, TLP-3, TLP1, TO1, TOM7-2, TOP1ALPHA, TPPH, TPS10, TPS8, TPS9, TPX2, TRB2, TRFL6, TSD2, TTG1, TTL, TUA2, TUB8, Tudor1, UBC5,
UBC8, UBP1, UBP10, UFD1, UGD2, UGE3, UGT76E12, UMAMIT13, UMAMIT19, UMAMIT33, UMAMIT42, UMAMIT6, UMAMIT7, UPB1, UPL2, UPL5, UPS1, URH2, UTR1, VAMP725, VPS2.2, VPS25, VSR1, WAKL6, WAKL7,
WIH2, WIN1, WRKY20, WRKY28, WRKY42, WRKY46, WRKY61, WRKY62, WRKY70, WRKY75, WTF1, XID, XK-2, XRN4, XSP1, XTH11, XTH3, XTH4, XXT4, YSL5, YUC2, YUC5, YUC6, ZCF125, ZF2,
ZIF1, ZIP8, ZW18

Regulon: AT1G49010 binding targets
Family: MYBrelated
Product: Duplicated homeodomain-like superfamily protein
GEO sample: GSM1925504
